dendrite arborization
Canis lupus familiaris, Gene Ontology annotations

The process in which the anatomical structures of a dendritic tree are generated and organized into dendritic branches.

Identifier: GO:0140059
Parent terms: is a dendrite morphogenesis; is a neuron projection arborization
Child terms with annotated genes: basal dendrite arborization (1)
Aspect: biological process
Evidence codes: IEA electronic annotation

Genes annotated directly (3):
- CHRNA7 (cholinergic receptor nicotinic alpha 7 subunit): involved in, IEA
- PHACTR1 (phosphatase and actin regulator 1): involved in, IEA
- ZNF365 (zinc finger protein 365): involved in, IEA

Further genes annotated to more specific terms (1):
TAOK2
